TAF9
Homo sapiens, Harmonizome dataset Pathway Commons Protein-Protein Interactions

TAF9 RNA polymerase II, TATA box binding protein (TBP)-associated factor, 32kDa. Initiation of transcription by RNA polymerase II requires the activities of more than 70 polypeptides. The protein that coordinates these activities is transcription factor IID (TFIID), which binds to the core promoter to position the polymerase properly, serves as the scaffold for assembly of the remainder of the transcription complex, and acts as a channel for regulatory signals. TFIID is composed of the TATA-binding protein (TBP) and a group of evolutionarily conserved proteins known as TBP-associated factors or TAFs. TAFs may participate in basal transcription, serve as coactivators, function in promoter recognition or modify general transcription factors (GTFs) to facilitate complex assembly and transcription initiation. This gene encodes one of the smaller subunits of TFIID that binds to the basal transcription factor GTF2B as well as to several transcriptional activators such as p53 and VP16. In human, TAF9 and AK6 (GeneID: 102157402) are two distinct genes that share 5' exons. A similar but distinct gene (TAF9L) has been found on the X chromosome and a pseudogene has been identified on chromosome 19. Alternative splicing results in multiple transcript variants. [provided by RefSeq, Sep 2013] (NCBI Entrez Gene Database, 6880)

Link: http://www.ncbi.nlm.nih.gov/gene/6880
Set type: interacting protein
Association: protein-protein associations from low-throughput or high-throughput protein-protein interaction data
Measurement: association by data aggregation

Genes (675):
AASDHPPT ABCF1 ABCF3 ACIN1 ACTB ACTL6A ACTR1A ACTR2 ADNP AFF1 AFG2A AFG2B AHNAK AHR ANAPC1 ANK2 ANLN ANXA7 AP1B1 AP3B1 APBB1IP API5 APP AQR ARAP1
ARCN1 ARF4 ARF5 ARFGEF2 ARHGEF1 ARHGEF2 ARID1A ASH2L ATM ATP5ME ATR ATRX ATXN7 ATXN7L2 ATXN7L3 ATXN7L3B AURKA AURKB BABAM1 BACC1 BAZ1A BCAS2 BCL7C BCLAF1 BLM
BPTF BRCA1 BRD8 BRIX1 BTAF1 BUB1 BUB1B BUB3 BZW1 BZW2 C4A CAND1 CAPG CAPZA1 CCNB1 CCNT1 CCNT2 CCT2 CCT3 CCT4 CCT5 CCT6A CCT7 CCT8 CDC16
CDC23 CDC27 CDC5L CDC73 CDK1 CDK12 CDK19 CDK3 CDK8 CDK9 CDKN2AIP CEBPB CHD1 CHD1L CHD3 CHD4 CHD7 CHD8 CHEK1 CHERP CIITA CKAP5 CLP1 CNOT1 CNOT10
COIL COPA COPB1 COPB2 COPG1 COPG2 COPS3 COPS5 COPS6 CPNE3 CPSF1 CPSF2 CPSF3 CPSF4 CPSF7 CSE1L CSK CSTF3 CTNNA1 CTTN CUL1 DCTN1 DCTN2 DDX1 DDX17
DDX19A DDX19B DDX21 DDX23 DDX39A DDX39B DDX3X DDX41 DDX42 DDX46 DDX5 DEDD DEPDC7 DHX15 DHX8 DHX9 DIAPH1 DIAPH3 DIDO1 DMAP1 DNAJA1 DNAJC13 DNM1L DNM2 DOCK1
DOCK2 DPF2 DRAP1 DRG1 DSP DYNC1H1 DYNC1LI2 E2F6 EAF1 EAF2 EBNA1BP2 EEF1A1 EEFSEC EFTUD2 EHBP1 EHD1 EHD4 EIF2S1 EIF2S2 EIF2S3 EIF3E EIF3G EIF3H EIF3I EIF3L
EIF4A1 EIF4A3 EIF4G2 EIF5B ELAVL1 ELF3 ELL ELL2 ELL3 ENAH ENY2 EPPK1 EPS8L2 ETF1 ETV6 EXOC1 EXOC2 EXOC3 EXOC4 EXOC5 EXOC7 EXOSC10 EXOSC6 FANCI FASN
FBL FBLN1 FEN1 FERMT1 FEZ1 FHOD1 FIP1L1 FKBP4 FUBP1 FUS FYTTD1 G3BP2 GALNT6 GATAD2A GATAD2B GCN1 GEMIN4 GNA14 GSDME GSPT1 GTF2B GTF2I GTF3C1 GTF3C2 GTF3C3
GTF3C4 GTPBP4 GULP1 H3-4 H3C15 H3C2 H4C6 HAUS6 HBS1L HCFC1 HDAC1 HDAC2 HDLBP HELLS HIP1R HIRA HLTF HNF4A HNRNPA0 HNRNPA1 HNRNPA2B1 HNRNPA3 HNRNPAB HNRNPC HNRNPD
HNRNPF HNRNPH1 HNRNPK HNRNPM HNRNPR HNRNPU HSF1 HSP90AA1 HSP90AB1 HSP90B1 HSPA12A HSPA5 HSPA8 HSPB1 HSPD1 HTATSF1 IK ILF2 ILF3 ILK ING1 ING2 INO80C INTS1 INTS12
INTS13 INTS3 IPO5 IPO9 IQGAP1 KANSL1 KAT2A KAT2B KAT8 KDM1A KDM5A KHDRBS1 KIF11 KIF21A KIF27 KIF2C KIF4A KIF7 KIFBP KLF6 KLHL23 KMT2A KMT2D KPNA1 KPNA2
KPNA6 KPNB1 KTI12 LAS1L LDLRAP1 LIMS1 LMNA LRRC40 LRRC47 LRWD1 LUC7L2 MAD1L1 MAGED2 MAP2K2 MAP2K3 MAP2K7 MATR3 MAX MBD3 MCRS1 MDN1 MED1 MED10 MED12 MED13L
MED14 MED16 MED17 MED20 MED21 MED23 MED25 MED26 MED27 MED4 MED8 METTL13 MGA MLH1 MLKL MORF4L1 MORF4L2 MRE11 MSH2 MSH6 MTA2 MVP MYC MYH9 MYO15B
NACC1 NBN NCAPD2 NCAPG NCAPH NCOA2 NCOR1 NCOR2 NDC80 NELFB NELFCD NFATC2 NFIC NIBAN2 NIPBL NOLC1 NONO NOP56 NOP58 NR1D2 NR2C2 NR2F2 NR2F6 NSF NSUN5
NUCLEOLIN NUDC NUF2 NUFIP1 NUP153 NUP155 NUP37 OLA1 ORC2 ORC3 OXSR1 PABPC1 PABPN1 PAK1 PAK4 PARP4 PARVA PARVB PAXIP1 PBRM1 PCBP2 PCF11 PDCD6IP PDLIM7 PELP1
PFKM PFKP PHF20 PHF8 PHGDH PICALM PIH1D1 PIK3R4 PKN2 PKP3 PLEC PLK1 PLRG1 PNN POFUT2 POGZ POLD1 POLE POLR1C POLR2A POLR2E PPP1CA PPP2R1A PPP2R1B PREPL
PRKAG1 PRKDC PRPF19 PRPF31 PRPF40A PRPF6 PRPF8 PSMC1 PSMC2 PSMC3 PSMC4 PSMC5 PSMC6 PSMD1 PSMD11 PSMD12 PSMD13 PSMD2 PSMD3 PTBP1 PUF60 PUM2 PURA PWP1 RACGAP1
RAD18 RAD21 RAD50 RAE1 RALY RANBP2 RANGAP1 RBBP5 RBBP7 RBM10 RBM14 RBM15 RBM17 RBM39 RBM4 RBM45 RBM48 RBMX RCOR1 RELA RFC2 RFC3 RFC4 RFC5 RIF1
RING1 RIOK1 RNF138 RNF2 ROCK2 RPL12 RPL13 RPL19 RPL22 RPL23A RPL26 RPL3 RPL31 RPL35 RPL36 RPL4 RPL7A RPL8 RPLP0 RPS14 RPS18 RPS19 RPS24 RPS25 RPS3
RPS6KA4 RPS6KB2 RTCB RUVBL1 RUVBL2 SART1 SCYL2 SEC23B SEC31B SEH1L SENP3 SEPTIN7 SEPTIN9 SERINC1 SETX SF3A1 SF3A3 SF3B1 SF3B2 SF3B3 SF3B4 SFPQ SGF29 SHOC2 SHROOM3
SIN3A SIRT1 SMARCA2 SMARCA4 SMARCA5 SMARCAD1 SMARCB1 SMARCC1 SMARCC2 SMARCD1 SMARCE1 SMC1A SMC2 SMC3 SMC4 SMCHD1 SMN2 SND1 SNRNP200 SNRNP40 SNRNP70 SNRPB2 SNRPD3 SNUPN SNW1
SPTAN1 SPTBN1 SQSTM1 SRP19 SRP54 SRP68 SRP72 SRRM1 SRRM2 SRSF1 SRSF11 SRSF2 SRSF3 SRSF5 SRSF6 SRSF7 STAG1 STX12 SUGP1 SUGT1 SUMO2 SUPT20H SUPT3H SUPT7L SUPV3L1
SYMPK SYNCRIP TADA1 TADA2A TADA2B TADA3 TAF1 TAF10 TAF11 TAF12 TAF13 TAF15 TAF1B TAF1L TAF2 TAF3 TAF4 TAF4B TAF5 TAF5L TAF6 TAF6L TAF7 TAF8 TAF9B
TAOK1 TARDBP TBCA TBL1XR1 TBP TCP1 TEX10 THOC1 THOC2 THRAP3 TIAL1 TLN1 TMPO TOX4 TP53 TRA2A TRAP1 TRIM28 TRIP12 TRIP13 TRRAP TRUB1 TSG101 TTK TUBA3E
TUBA4A TUBB TUBB1 TUBB3 TUBB4B TUBG1 TUBGCP2 TUBGCP3 TUFM TWF1 U2AF1 U2AF2 U2SURP UBA1 UBA5 UBC UBE2M UBE2N UBE2Q1 UBE2Q2 UBL4A UBXN1 UCHL5 UHRF2 UNC45A
UPF1 UPF2 USP22 USP27X USP39 USP48 VASP VIM VPS33B VRK1 WAPL WDR18 WDR33 WDR5 WIZ XPO6 XRCC6 XRN2 YBX3 YTHDC2 YWHAE YY1 ZNF326 ZNF638 ZNHIT6
